# serotonin secretion by platelet

Organism: Macaca mulatta
Source: Gene Ontology annotations
Aspect: biological process
Evidence codes: IEA electronic annotation

The regulated release of serotonin by a platelet or group of platelets.

Genes annotated directly (2):
- FCER1G (Fc epsilon receptor Ig): involved in, IEA
- SYK (spleen associated tyrosine kinase): involved in, IEA

Identifier: GO:0002554
Parent terms: is a serotonin secretion involved in inflammatory response; is a establishment of localization in cell; is a exocytic process; part of platelet degranulation
